# silibinin

Organism: Homo sapiens
Source: DSigDB
Evidence: text mining of abstracts

Genes named with it (72):
- ABCA1 (ATP binding cassette subfamily A member 1): PMID 22283740, 24244809, 23447564, 22607092, 20637780, 24440808
- ABCC2 (ATP binding cassette subfamily C member 2): PMID 24251357, 24555241, 23695864, 23695864, 24522246
- ACKR5 (atypical chemokine receptor 5): PMID 23900881, 23808477, 21506497, 20711375, 21715272, 24278606
- ALB (albumin): PMID 22087179, 23036186, 21731390, 23152428, 23485535, 23435858
- ASRGL1 (asparaginase and isoaspartyl peptidase 1): PMID 24093748, 23566372, 21677336, 21715272, 21702225, 21960070
- ATP1B1 (ATPase Na+/K+ transporting subunit beta 1): PMID 23070905, 22229868, 23651565, 24331420, 22986105, 19800773
- ATP8A2 (ATPase phospholipid transporting 8A2): PMID 20868716, 24418542, 22349382, 24244809, 20008062, 21382422
- BCL2 (BCL2 apoptosis regulator): PMID 22016029, 23909904, 22999929, 21969006, 22735354, 24507644
- CASP3 (caspase 3): PMID 24345573, 23605796, 22309275, 22016029, 21220495, 23909904
- CASP8 (caspase 8): PMID 21166494, 21779837, 23396055, 24136215, 20661831, 24079251
- CASP9 (caspase 9): PMID 21779837, 20964710, 20661831, 21747724, 21515351
- CBX8 (chromobox 8): PMID 21507570, 24692702, 24734508, 22820499, 23260576, 24730698
- CDH2 (cadherin 2): PMID 23963283, 23461975, 24716145, 24716145, 21546539
- CDT1 (chromatin licensing and DNA replication factor 1): PMID 20523105, 20523105, 22172604, 22172604, 23492971, 23205514
- CEACAM1 (CEA cell adhesion molecule 1): PMID 24093748, 22496431, 24076187, 23623093, 19577454, 23115104
- CYCS (cytochrome c, somatic): PMID 21220495, 21779837, 23397134, 23445752, 21703257, 20144634
- CYGB (cytoglobin): PMID 22624880, 23673225, 22257149, 23674609, 22855269, 23674377
- CYLD (CYLD lysine 63 deubiquitinase): PMID 22824257, 24863917, 24327262, 20332565, 22920575, 22888746
- CYP2C8 (cytochrome P450 family 2 subfamily C member 8): PMID 19934397, 24261705, 23067546, 23067546, 23260576, 23260576
- DECR1 (2,4-dienoyl-CoA reductase 1): PMID 20486558, 23070905, 23804455, 20579862, 24062023
- DIANPH: PMID 20540643, 23485535, 23804455, 22770926, 20579862, 24938412
- DNER (delta/notch like EGF repeat containing): PMID 23388152, 23337625, 22059928, 24738442, 24768105
- DSC2 (desmocollin 2): PMID 21802925, 21169135, 24863917, 20332565, 22524059, 24507248
- EGFR (epidermal growth factor receptor): PMID 23916468, 21355204, 23963283, 22736024, 22110198, 24047698
- ELF3 (E74 like ETS transcription factor 3): PMID 21220495, 23879966, 21969006, 23580032, 24386256, 20486847
- EPHB2 (EPH receptor B2): PMID 23396055, 22792126, 20471811, 21568648, 23353996, 21212516
- GGT2P (gamma-glutamyltransferase 2, pseudogene): PMID 23556042, 20709972, 22040519, 25049742, 25061411, 20362027
- GPX1 (glutathione peroxidase 1): PMID 23439479, 22691934, 23070905, 22666093, 22229868, 24156366
- GSTK1 (glutathione S-transferase kappa 1): PMID 20719385, 24011529, 22403868, 23684718, 20964710, 23146799
- GYPE (glycophorin E (MNS blood group)): PMID 21524189, 21524189, 21524189, 20666626, 21632963, 21632963
- HBB (hemoglobin subunit beta): PMID 24363880, 21332331, 24991800, 23960757, 19800773
- HEBP1 (heme binding protein 1): PMID 23070905, 22710359, 22709784, 23201694, 23201694, 23684718
- HLP (hyperkeratosis lenticularis perstans): PMID 23801821, 20523105, 24345506, 23673225, 23674609, 22855269
- HMOX1 (heme oxygenase 1): PMID 21970972, 25053546, 22709784, 22748804, 23025331, 24684352
- ICAM1 (intercellular adhesion molecule 1): PMID 20166242, 25032222, 25032222, 25001663, 24244810, 24244810
- IFNG (interferon gamma): PMID 22497849, 20056147, 19782083, 23624215, 20398679, 22781706
- IL10 (interleukin 10): PMID 24945737, 23730838, 20398679, 20398679, 22781706, 23316804
- IL1B (interleukin 1 beta): PMID 22871551, 24660866, 21395602, 23102243, 22753701, 20461582
- IL2 (interleukin 2): PMID 21691578, 20056147, 23395695, 19782083, 24066918
- IL6 (interleukin 6): PMID 24364787, 23247631, 24311841, 24045063, 23365606, 19590824
- INS (insulin): PMID 23971720, 24152839, 24404172, 21779837, 24739928, 21328458
- ISYNA1 (inositol-3-phosphate synthase 1): PMID 24660866, 21710354, 20833521, 22766803, 19590824, 24092518
- LDHA (lactate dehydrogenase A): PMID 23509777, 23971195, 21993249, 22411727, 23878818, 22229868
- LNPEP (leucyl and cystinyl aminopeptidase): PMID 24372466, 24372466, 24372466, 19800773, 22978659
- MAPK3 (mitogen-activated protein kinase 3): PMID 22736024, 23701595, 24244809, 22818713, 21084834, 20564207
- MMP2 (matrix metallopeptidase 2): PMID 21829575, 24012496, 20428808, 22236605, 22236605, 21969006
- MMP9 (matrix metallopeptidase 9): PMID 22016029, 21829575, 22736024, 21898547, 23830941, 22110198
- MPO (myeloperoxidase): PMID 23243923, 21988074, 23108790, 24045063, 23771036, 23029417
- NFKB1 (nuclear factor kappa B subunit 1): PMID 20653235, 20047507, 20231449, 20056147, 20398679, 24494070
- NFKB2 (nuclear factor kappa B subunit 2): PMID 21355204, 24364787, 20428808, 19782083, 19590824, 20578796
- NSG1 (neuronal vesicle trafficking associated 1): PMID 22619007, 20554189, 22965008, 19908243, 20823143
- OPTN (optineurin): PMID 22110198, 24647589, 24045679, 24045679, 21395602, 21395602
- PCNA (proliferating cell nuclear antigen): PMID 20537993, 23500659, 24701154, 24396831, 24136215, 19908243
- POLD3 (DNA polymerase delta 3, accessory subunit): PMID 21297992, 21297992, 19962982, 20512985, 20512985, 20231449
- PPARG (peroxisome proliferator activated receptor gamma): PMID 24597776, 20669187, 23004355, 22841772, 22086675
- PRDX2 (peroxiredoxin 2): PMID 23461975, 23651565, 24331420, 21703257, 23659451
- REXO1L1P (REXO1 like 1, pseudogene): PMID 23439479, 22691934, 22229868, 22040519, 23569935, 20609067
- RNASEH2A (ribonuclease H2 subunit A): PMID 23447564, 23396055, 23029417, 23210512, 23210512, 21401100
- ROS1 (ROS proto-oncogene 1, receptor tyrosine kinase): PMID 22224281, 21840019, 22052664, 23067546, 21253947, 21167197
- RUNX2 (RUNX family transcription factor 2): PMID 21928237, 21928237, 22496431, 22496431, 24076187, 24076187
- SART3 (spliceosome associated factor 3, U4/U6 recycling protein): PMID 21297992, 22245888, 19962982, 24317417, 22352731, 24802036
- SETD2 (SET domain containing 2, histone lysine methyltransferase): PMID 22514647, 22999929, 24507644, 20089365, 23004355
- SLC17A5 (solute carrier family 17 member 5): PMID 22091246, 23566372, 21677336, 21702225, 21960070, 23853662
- SLC26A1 (solute carrier family 26 member 1): PMID 20709972, 22709784, 23684718, 24684352, 24479952, 21699742
- SLC7A1 (solute carrier family 7 member 1): PMID 23439479, 23070905, 22584042, 23743171, 22229868, 23796220
- SOD1 (superoxide dismutase 1): PMID 21677336, 20600218, 20719385, 24011529, 25053546, 22403868
- TAOK1 (TAO kinase 1): PMID 20231449, 20056147, 22275269, 22633099, 25032222, 24244810
- TCOF1 (treacle ribosome biogenesis factor 1): PMID 22532022, 23878789, 20838231, 23886126, 23886126, 24504042
- TNF (tumor necrosis factor): PMID 22871551, 20231449, 24660866, 19782083, 19782083, 23624215
- TP53 (tumor protein p53): PMID 23421757, 21847388, 22283740, 22619007, 24798868, 21166494
- TRAPPC9 (trafficking protein particle complex subunit 9): PMID 21620478, 21031623, 21332331, 20600218, 24701154, 25047566
- VEGFA (vascular endothelial growth factor A): PMID 21320648, 24790514, 22040519, 24136215, 22409310, 24955012
